Organism: Rattus norvegicus
Source: Gene Ontology annotations
Aspect: cellular component
Evidence codes: IDA direct assay; IEA electronic annotation; ISO sequence orthology; ISS sequence or structural similarity

Genes annotated directly (8):
- F2rl1 (F2R like trypsin receptor 1): located in, ISS; IEA; ISO
- Arrb1 (arrestin, beta 1): located in, IEA; ISO
- ENSRNOG00000063241: located in, IEA
- Bbs5 (Bardet-Biedl syndrome 5): located in, IEA
- Klhl41 (kelch-like family member 41): located in, IDA PMID:10713668; IEA
- Cnp (2',3'-cyclic nucleotide 3' phosphodiesterase): located in, IDA PMID:16876328
- Pla2g6 (phospholipase A2 group VI): located in, IEA
- Capn2 (calpain 2): located in, IEA; ISO

Genes annotated directly: located in, ISO (7):
- Actn4 (actinin alpha 4)
- Mapk1 (mitogen activated protein kinase 1)
- Mapk3 (mitogen activated protein kinase 3)
- Msn (moesin)
- Rab25 (RAB25, member RAS oncogene family)
- Raf1 (Raf-1 proto-oncogene, serine/threonine kinase)
- Vamp7 (vesicle-associated membrane protein 7)

GO term: pseudopodium
A temporary protrusion or retractile process of a cell, associated with flowing movements of the protoplasm, and serving for locomotion and feeding.
Identifier: GO:0031143
Synonyms: pseudopod; pseudopodial protrusion
Parent terms: is a plasma membrane bounded cell projection
Child terms with annotated genes: pseudopodium membrane (1)
